Organism: Homo sapiens
Source: CellMarker 2.0
Tissue: Peripheral blood
Condition: Head and neck squamous cell carcinoma

Marker genes (1):
- SDC1 (syndecan 1): reported as CD138; experiment (PMID 35392082)

Cell type: Plasma cell, Peripheral blood, Head and neck squamous cell carcinoma
Cell Ontology: CL:0000786
Papers: Human B Cells Mediate Innate Anti-Cancer Cytotoxicity Through Concurrent Engagement of Multiple TNF Superfamily Ligands. Frontiers in immunology 2022 (PMID 35392082)
